Gene set: mir655
Species: Homo sapiens
Database: Harmonizome dataset GeneRIF Biological Term Annotations
Description: microRNA 655. microRNAs (miRNAs) are short (20-24 nt) non-coding RNAs that are involved in post-transcriptional regulation of gene expression in multicellular organisms by affecting both the stability and translation of mRNAs. miRNAs are transcribed by RNA polymerase II as part of capped and polyadenylated primary transcripts (pri-miRNAs) that can be either protein-coding or non-coding. The primary transcript is cleaved by the Drosha ribonuclease III enzyme to produce an approximately 70-nt stem-loop precursor miRNA (pre-miRNA), which is further cleaved by the cytoplasmic Dicer ribonuclease to generate the mature miRNA and antisense miRNA star (miRNA*) products. The mature miRNA is incorporated into a RNA-induced silencing complex (RISC), which recognizes target mRNAs through imperfect base pairing with the miRNA and most commonly results in translational inhibition or destabilization of the target mRNA. The RefSeq represents the predicted microRNA stem-loop. [provided by RefSeq, Sep 2009] (NCBI Entrez Gene Database, 724025)
Set type: biological term
Association: gene-biological term associations from literature-supported statements describing functions of genes
Measurement: association by literature curation

Genes (4):
- MIR655 (microRNA 655)
- PTTG1 (PTTG1 regulator of sister chromatid separation, securin)
- TGFBR2 (transforming growth factor beta receptor 2)
- ZEB1 (zinc finger E-box binding homeobox 1)
